MP_DECREASED_EFFECTOR_MEMORY_CD8_POSITIVE_ALPHA_BETA_T_CELL_NUMBER
Mus musculus, MSigDB 2026.2.Mm, Mammalian Phenotype Ontology

reduced number of CD8-positive, alpha beta memory T cells with the phenotype CCR7-negative, CD127-positive, CD45RO-positive, and CD25-negative

Exact source: MP:0010851

Members (17):
- Diaph1 (diaphanous related formin 1)
- Dph6 (diphthamine biosynthesis 6)
- Psmb11 (proteasome (prosome, macropain) subunit, beta type, 11)
- Cog6 (component of oligomeric golgi complex 6)
- Gmds (GDP-mannose 4, 6-dehydratase)
- Hmgb1 (high mobility group box 1)
- Nek8 (NIMA (never in mitosis gene a)-related expressed kinase 8)
- Agk (acylglycerol kinase)
- Dcaf15 (DDB1 and CUL4 associated factor 15)
- Bahd1 (bromo adjacent homology domain containing 1)
- Bach2 (BTB and CNC homology, basic leucine zipper transcription factor 2)
- Fnip1 (folliculin interacting protein 1)
- Nfkb2 (nuclear factor of kappa light polypeptide gene enhancer in B cells 2, p49/p100)
- Clpp (caseinolytic mitochondrial matrix peptidase proteolytic subunit)
- Hbs1l (Hbs1-like (S. cerevisiae))
- Card11 (caspase recruitment domain family, member 11)
- Tmem127 (transmembrane protein 127)
